Organism: Mus musculus
Source: miEAA, miRTarBase mature

microRNAs (15):
mmu-miR-207 mmu-miR-142a-5p mmu-miR-329-3p mmu-miR-672-3p mmu-miR-377-3p mmu-miR-466i-3p mmu-miR-466f-3p mmu-miR-466h-3p mmu-miR-6516-3p mmu-miR-669e-3p mmu-miR-362-3p mmu-miR-466q mmu-miR-342-3p mmu-miR-467f mmu-miR-669c-3p

microRNA set: Plcl1
